# PD089406

Organism: Homo sapiens
Source: Probes & Drugs

Targets (4):
- SLC6A3 (solute carrier family 6 member 3): cellular pActivity 5.86
- SLC6A2 (solute carrier family 6 member 2): cellular pActivity 7.66
- SLC6A4 (solute carrier family 6 member 4): cellular pActivity 7.72
- KCNH2 (potassium voltage-gated channel subfamily H member 2): biochemical pActivity 5.19
